Organism: Homo sapiens
Source: Harmonizome dataset GeneSigDB Published Gene Signatures
Set type: PubMedID
Association: gene-PubMedID associations by PubMedID of publication reporting gene signature
Measurement: association by data aggregation

Genes (151):
NCAPG, S100A8, GREB1, PLA2G7, GALNT3, LCP1, CD8A, MTRES1, CD247, ITGBL1, COTL1, MIR99AHG, KYNU, HCST, S100A9, UGGT1, GRB14, MMP1, SUSD3, ROPN1B, ACTG2, IQGAP3, TFF1, PIP, LCN2,
SCEL, PRND, CD52, ITGB8, VGLL1, SPP1, OGN, H1-2, XCL1, THEMIS2, ASPM, AREG, LRRCC1, TCEA3, CHML, CTSV, HLA-A, CDCA7, CAPS, CXCL8, HTATIP2, FAXC, COA6, KCNK5, CT83,
RCAN1, LAP3, UBE2C, FRZB, RDH10, S100A7, FGF18, KIF18B, STK38L, RIPK4, RAI2, SOAT1, NCF2, GBP5, MYBL1, SNORA26, F2RL2, CENPF, EPCAM, SRPK1, PLAAT1, IL4I1, PSMD11, CD3D, SLC40A1,
CYTH3, BCAN, CLEC4E, MMP7, SPNS2, RIOK3, NDC80, CYBB, MZT1, TRBC2, E2F8, EDN1, IL10RA, CRY1, ADGRF1, ECT2, S100P, LACTB2, B3GNT5, KRT23, ESR1, HOXA10, MEI1, AR, HLA-F,
TFEC, OIP5, ADGRG1, CCN5, SLAIN1, MTFR2, MS4A4A, CD48, AQP9, MMP12, SCARNA18, STK24, SLPI, GTF3C6, GIMAP5, SCRG1, ADRA2A, PDCD7, MRAP2, ATG5, AZIN1, GZMA, CHEK1, SGO1, ZHX2,
GK, CLIP4, PLEK, SQLE, CCL13, GZMB, ADM, SLC30A5, TFF3, TLN2, CXCL14, SCGB2A2, ZNF165, GJD4, CALB2, ORMDL1, RUNX3, KLF8, SACK1D, SORCS2, AMD1, CD2, CENPW, PERP, CXCL1,
SHC4

Gene list: 18438415-SuppData
Study: PMID:18438415
Link: http://genesigdb.org/genesigdb/signaturedetail.jsp?signatureId=18438415-SuppData
